microRNA set: Sox14
Species: Mus musculus
Database: miEAA, miRTarBase mature

microRNAs (2):
- mmu-miR-1953
- mmu-miR-669f-3p
